REEP5
Homo sapiens, miEAA, miRTarBase mature

microRNAs (56):
- hsa-miR-101-3p
- hsa-miR-106b-5p
- hsa-miR-1229-3p
- hsa-miR-1285-5p
- hsa-miR-1304-3p
- hsa-miR-136-5p
- hsa-miR-153-3p
- hsa-miR-17-5p
- hsa-miR-1911-3p
- hsa-miR-196b-5p
- hsa-miR-1972
- hsa-miR-20a-5p
- hsa-miR-20b-5p
- hsa-miR-218-5p
- hsa-miR-30a-5p
- hsa-miR-34b-3p
- hsa-miR-34c-3p
- hsa-miR-3606-3p
- hsa-miR-3614-5p
- hsa-miR-3616-3p
- hsa-miR-3664-5p
- hsa-miR-374a-3p
- hsa-miR-375-3p
- hsa-miR-3925-3p
- hsa-miR-4436b-3p
- hsa-miR-4476
- hsa-miR-448
- hsa-miR-4632-5p
- hsa-miR-4712-5p
- hsa-miR-4714-5p
- hsa-miR-4797-5p
- hsa-miR-513a-3p
- hsa-miR-513c-3p
- hsa-miR-514a-5p
- hsa-miR-519d-3p
- hsa-miR-552-3p
- hsa-miR-5586-3p
- hsa-miR-5696
- hsa-miR-574-5p
- hsa-miR-579-3p
- hsa-miR-587
- hsa-miR-6500-3p
- hsa-miR-664b-3p
- hsa-miR-6721-5p
- hsa-miR-6735-5p
- hsa-miR-6739-3p
- hsa-miR-6758-5p
- hsa-miR-6856-5p
- hsa-miR-6867-5p
- hsa-miR-6876-5p
- hsa-miR-6879-5p
- hsa-miR-770-5p
- hsa-miR-7843-5p
- hsa-miR-8065
- hsa-miR-873-5p
- hsa-miR-93-5p
